lysosomal transport
Mus musculus, Gene Ontology annotations

The directed movement of substances into, out of or within a lysosome.

Identifier: GO:0007041
Parent terms: is a vacuolar transport
Child terms with annotated genes: protein targeting to lysosome (31); endosome to lysosome transport (69); lysosome to ER cholesterol transport (7); Golgi to lysosome transport (13); mitochondrion to lysosome vesicle-mediated transport (3); zinc ion import into lysosome (4); purine nucleotide import into lysosome (1); transmembrane transport from lysosomal lumen to cytosol (2); late endosome to lysosome transport (19)
Aspect: biological process
Evidence codes: IBA biological aspect of ancestor; IDA direct assay; IEA electronic annotation; IGI genetic interaction; IMP mutant phenotype; ISO sequence orthology; ISS sequence or structural similarity

Genes annotated directly (22):
- Vps52 (VPS52 GARP complex subunit): acts upstream of or within, ISO PMID:25799061 | involved in, IBA
- Tmem106b (transmembrane protein 106B): acts upstream of or within, IMP (occurs in cerebral cortex neuron) PMID:25066864 | involved in, IBA
- Lrp1 (low density lipoprotein receptor-related protein 1): involved in, IDA PMID:26370502
- Stbd1 (starch binding domain 1): involved in, IGI with Gaa (has input glycogen; occurs in liver) PMID:27358407; IBA; IEA; ISO
- Igf2r (insulin-like growth factor 2 receptor): involved in, IEA
- Atp13a2 (ATPase type 13A2): involved in, ISS; IEA; ISO
- M6pr (mannose-6-phosphate receptor, cation dependent): involved in, IDA PMID:26370502; IEA
- Als2 (alsin Rho guanine nucleotide exchange factor): acts upstream of or within, ISO
- Hgsnat (heparan-alpha-glucosaminide N-acetyltransferase): involved in, ISS; IEA; ISO
- Psap (prosaposin): involved in, ISS; ISO
- Lyset (lysosomal enzyme trafficking factor): involved in, IEA; ISO
- Ap3d1 (adaptor-related protein complex 3, delta 1 subunit): involved in, IEA
- Npc1 (NPC intracellular cholesterol transporter 1): involved in, ISS
- Rab34 (RAB34, member RAS oncogene family): involved in, IDA (has target end location phagolysosome) PMID:23197834
- Nedd4 (neural precursor cell expressed, developmentally down-regulated 4): involved in, IEA; ISO
- Pcsk9 (proprotein convertase subtilisin/kexin type 9): involved in, IEA; ISO
- Vps51 (VPS51 GARP complex subunit): acts upstream of or within, ISO PMID:25799061
- Sptbn5 (spectrin beta, non-erythrocytic 5): acts upstream of or within, ISO PMID:23704327
- Grn (granulin): involved in, IMP PMID:28541286; ISS; IEA; ISO
- Hspa1a (heat shock protein family A (Hsp70) member 1A): involved in, IMP PMID:27789271
- Vps53 (VPS53 GARP complex subunit): acts upstream of or within, ISO PMID:25799061 | involved in, IEA
- Vps54 (VPS54 GARP complex subunit): acts upstream of or within, ISO PMID:25799061

Further genes annotated to more specific terms (112):
Cln3 Snx16 Osbpl1a Slc30a4 Hgs Mfsd1 Ubxn6 Ncoa4 Slc30a2 Chmp1a Vps35 Mgrn1 Snx32 Clu Lyst Slc45a1 Slc30a3 Hook1 Hook2 Kif13a Snapin Sorl1 Ap1g1 Vamp7 Pink1
Mtm1 Pik3r4 Vps11 Trak1 Vps18 Ccdc91 Chmp7 Becn2 Chmp1b Bin1 Chmp1b2 Becn1 Rab7b Plekhm2 Rhob Atg14 Hspa8 Scyl2 Chmp2b Stx8 C9orf72 Gcc2 Dtx3l Vps16 Pcdhga3
Tgfbrap1 Ankfy1 Rbsn Ighg2a Vps33a Hook3 Chmp3 Gak Vps4b Pik3c3 Mvb12a Vps4a Aldh7a1 Chmp5 Dennd3 Cdx2 Plekhm1 Vps39 Tsg101 Zfyve16 Ap3b1 Slc17a9 Zdhhc12 Ehd3 Lhcgr
Rab12 Sort1 Ndp Scarb2 Gramd1b Vps41 Rab7 Rilp Fhip1b Plekhf2 Arl8b Npc2 Arl8a Lamp1 Laptm5 Chmp6 Chmp4c Rufy4 Aktip Epg5 Lamp2 Trak2 Prkn Gprasp1 Lipa
Vipas39 Gga3 Dctn1 Stx7 Gnptab Tpcn2 Vcp Ap4m1 Plekhf1 Chmp4b Chmp2a Snx27
